Organism: Homo sapiens
Source: ChEA3 tissue library, all tissues
Content: genes co-expressed with the factor in samples of this tissue

Co-expressed genes (300):
BIRC6 RP11-723O4.3 HAPSTR1 RANBP2 ZNF460 RP11-339B21.8 MED13 RIC1 HERC1 PLCG2 RNF169 RBM15 WAPL NUFIP2 USP34 SP3 MED13L MARCKSL1P1 USP24 BACH1 RNF5P1 POLR2B TAS2R6P PVRIG2P TCP11X1
ZBED6 BNIP3P26 REST MYH15 TRIP12 SOS2 RP11-272L13.4 SMG1 MACF1 JMJD1C ERCC6 AFF4 GEMIN5 KLHL11 RELL1 TAOK1 UBR4 RAB4B-EGLN2 BNIP3P42 TUBA1C ARFGEF2 DDX6 RLIM UHRF2 SP1
TASOR2 TRAPPC10 RP11-395P16.1 TPR EIF4ENIF1 GNA13 TCP11X2 ALMS1 AC007318.5 CXCL12 NRSN1 TCF20 WDFY3 ZNF267 SNX13 RFX7 UTRN KAT6A TNPO1 RPL23AP36 PHF6 SMG1P1 SACS OSBP NSD1
KLHL15 ICE1 PIK3C2A USP38 VPS13C TET3 NUP98 CTC-281F24.2 ZNF451 SPTY2D1 SMCR8 CAAP1 VCPIP1 ATM VEZF1 HIVEP1 ZNF841 CEP120 ATP11B PRR14L ZNF407 OSBPL8 KDM7A MDN1 WDR26
NUP153 AHNAK H2AC20 EP300 HIPK3 RP11-430C7.2 TMPOP2 MYCBP2 AKAP13 NECTIN3 BLTP1 TAS2R64P VPS13D BPNT2 HIPK1 ASCC3 SMCHD1 MTRNR2L1 TYRO3P PROSER1 N4BP2 MEX3C ANKRD17 YTHDF3 HECTD1
SCAF8 RP11-488L18.4 RICTOR TMPPE DENND4C CRYBG3 FBXO30 PPP4R3A SMG8 PRKDC MGA MBOAT1 PTAR1 AC013264.1 RIMBP3C UBR5 KMT2C RP11-225N10.3 PDPK2P DYRK3 USP25 LRRC37A15P PANK3 PLLP EIF4B
RACGAP1 CHD1 PIKFYVE H1-4 CEP350 DIS3 ZBTB11 SF3B1 CSNK2A3 AREL1 DDX31 MTRNR2L6 HYLS1 ELK4 ZFYVE9 BAG5 RBM12 EPG5 TENT4A CNOT1 ZNF8-ERVK3-1 UBTFL8 USF3 HUWE1 H4C5
AP000769.1 SLC2A10 GTF2F1 SIN3A KRT8P46 CCNT1 ASXL2 AHR PIK3CA TNKS2 H2BC5 LNPEP SMG1P2 BDP1 FNDC3B PYGO1 FBXO5 RP11-419L20.2 PCNX1 SYNE2 RP11-437B10.1 DMXL1 FMNL3 EIF4BP3 EIF4E1B
SMG1P3 WASHC4 PPEF2 AHCTF1 MIB1 NIN OR2C3 H2BC18 MTMR3 TUBB8 RALGAPB CPD TMEM14EP ZDBF2 ATXN1L TAF1 ZNF776 MTRNR2L8 C11orf40 HEATR1 LA16C-360H6.2 AFF1 HELZ ARL5B ATR
TRRAP NIPBL NOTCH2 SLK ERBIN PSMD10P1 ZNF555 HNRNPU ZFP3 RAB5A DYRK1A RMND5A OR52D1 TAS2R50 RMDN3 CHUK DIDO1 NLRP4 STAG1 JMY ZNF137P FEM1B TNPO1P1 BIVM-ERCC5 ZNF507
CPSF2 TMEM131L IPO8 AMBRA1 DDX3X SLC4A7 LRBA DICER1 TUBB8B INO80 UHMK1 RC3H2 EIF4G2 KPNA1 MTRNR2L12 RP1-228P16.7 STRN SDE2 TWNK TUBB8P7 BTAF1 NLRP13 NLRP9 XRN1 PALS1
FOXO3 H1-3 RESF1 TCP11L2 DOCK2 SLC5A3 CHSY1 H2AC7 MYO9A ZAR1L MORC3 MAP3K1 AGO2 DYRK2 H1-2 SETP4 VPS13A PTPN13 XPO4 ATG4A BTBD18 ZNF840P ZNF484 RP11-359E7.3 ALX3

Transcription factor: ZNF805 (zinc finger protein 805)
